Organism: Xenopus tropicalis
Source: Gene Ontology annotations
Aspect: molecular function
Evidence codes: IBA biological aspect of ancestor

Genes annotated directly (1):
- prep (prolyl endopeptidase): enables, IBA

GO term: oligopeptidase activity
Catalysis of the hydrolysis of a peptide bond in an oligopeptide, i.e. a molecule containing a small number (2 to 20) of amino acid residues connected by peptide bonds.
Identifier: GO:0070012
Parent terms: is a endopeptidase activity
